# autosomal recessive nonsyndromic deafness 76

Organism: Homo sapiens
Source: Alliance of Genome Resources disease annotations
Evidence codes: IAGP association of genotype and phenotype

An autosomal recessive nonsyndromic deafness that is characterized by prelingual onset with high frequency, progressive hearing loss and has material basis in mutation in the SYNE4 gene on chromosome 19q13.

Associated genes (1):
- SYNE4 (spectrin repeat containing nuclear envelope family member 4): implicated, IAGP

Identifier: DOID:0110524
Synonyms: autosomal recessive deafness 76; AUTOSOMAL RECESSIVE NONSYNDROMIC HEARING LOSS 76; DFNB76; SYNE4-RELATED CONDITION; SYNE4-RELATED HEARING LOSS
Parent terms: is a autosomal recessive nonsyndromic deafness
